iron deficiency anemia
Drosophila melanogaster, Alliance of Genome Resources disease annotations

A microcytic anemia that is characterized by pallor, fatigue, lightheadedness, and weakness and has material basis in low total body iron causing impaired synthesis of red blood cells.

Identifier: DOID:11758
Synonyms: iron deficiency anemias
Parent terms: is a hypochromic microcytic anemia; is a iron metabolism disease; is a nutritional deficiency disease
Evidence codes: IEA electronic annotation

Associated genes (12):
- Ae2 (Anion exchanger 2): marker via orthology, IEA based on Slc4a1 (Rno)
- Appl (beta amyloid protein precursor-like): marker via orthology, IEA based on App (Rno)
- ATP7 (ATP7): marker via orthology, IEA based on Atp7a (Rno)
- glob1 (globin 1): marker via orthology, IEA based on Mb (Rno)
- Gpxl (Glutathione peroxidase-like): implicated via orthology, IEA based on GPX1 (Hsa)
- Irp-1A (Iron regulatory protein 1A): marker via orthology, IEA based on Ireb2 (Rno)
- Irp-1B (Iron regulatory protein 1B): marker via orthology, IEA based on Ireb2 (Rno)
- ItgaPS4 (Integrin alphaPS4 subunit): implicated via orthology, IEA based on ITGA2 (Hsa)
- Mvl (Malvolio): implicated via orthology, IEA based on smf-3 (Cel) | marker via orthology, IEA based on Slc11a2 (Rno)
- scb (scab): implicated via orthology, IEA based on ITGA2 (Hsa)
- Tip60 (Tat interactive protein 60kDa): marker via orthology, IEA based on Kat5 (Rno)
- Tsf2 (Transferrin 2): implicated via orthology, IEA based on TF (Hsa)
